Organism: Homo sapiens
Source: miEAA, HMDD precursor

microRNAs (1):
hsa-mir-185

microRNA set: Cleidocranial Dysplasia
